Disease: Ductal Breast Carcinoma
Species: Homo sapiens
Database: DisGeNET, all sources
UMLS: C1527349
Class: Neoplastic Process

Score 0.3 or more (1):
- NF2 (NF2, moesin-ezrin-radixin like (MERLIN) tumor suppressor)

Score 0.1 to 0.3 (5):
- TMBIM6 (transmembrane BAX inhibitor motif containing 6)
- ERBB2 (erb-b2 receptor tyrosine kinase 2)
- ESR1 (estrogen receptor 1)
- RAD54L (RAD54 like)
- LRRC41 (leucine rich repeat containing 41)

Score below 0.1, mostly text-mined (190):
TP53, KRAS, EGFR, BCL2, PGR, SMAD4, RPE65, SPINK1, UVRAG, TP63, CKAP4, CCND1, BRCA2, CD44, CTNNB1, CTNND1, ERG, GATA3, HMGA1, IL6, LMNA, MMP9, MYC, PIK3CA, RPS6KA3,
SDC1, TGFA, TMPRSS2, BCAR1, MMRN1, ALDOA, ANXA2, APC, KLK3, AR, ASPH, AZGP1, BMI1, BRCA1, BRAF, BUB1B, CASP3, CASP6, CAV2, RUNX3, CDH1, CDK4, CDKN1B, CDX2, CREB1,
CSE1L, NQO1, DSC3, E2F1, EEF1A1, EGF, ELAVL2, ELN, ERCC2, ESR2, EZH2, FHIT, FLT1, GLI1, GNAS, PDIA3, MSH6, HIF1A, HLA-G, HMMR, ONECUT1, HNRNPU, HRAS, TNC, IBSP,
IDH1, IFNB1, IGSF1, CXCL8, IL10, IL17A, PDX1, IRF5, CD82, MAD2L1, MAP6, MFGE8, MGAT5, MKI67, MMP3, MNAT1, MT2A, MUC3A, MUC4, MUC7, NEU1, NODAL, NOP2, NOS3, NOTCH3,
PAEP, SERPINE1, PCNA, ABCB1, PLG, CTSA, PPP3CA, PRKAA1, PRKAA2, PRKAB1, PRKCZ, PTEN, PTK2, RASA1, RET, RPA2, S100A4, SATB1, SCT, SELE, SIAH2, SNAI2, SMARCE1, SMN1, SMN2,
SOX9, SRC, TAT, TAFAZZIN, TCF21, THBS1, THBS2, TIMP3, TLE1, TPT1, UBE2I, VAV1, VEGFA, EZR, VIM, XRCC1, ZNF224, MFAP5, MKNK1, AOC3, VAMP8, NEURL1, PTTG1, PIWIL1, CD163,
TJP2, PDIA6, MSLN, DLC1, PDPN, KDM5B, BRD8, TOPBP1, PADI2, MGLL, TBC1D9, SIRT1, PELP1, DKK3, PDCD4, ATL1, CLDN18, NT5C3A, UBR5, HSD17B7, RAB23, CRLS1, PIWIL2, NSUN5, PBXIP1,
MIB1, MUC3B, NOD2, NOX5, NAA25, AFAP1L2, MUC17, MGAT5B, ADAMTS17, MIR140, MIR21, MIR654, MIR663A, H3C9P, TMX2-CTNND1
